Organism: Homo sapiens
Source: Comparative Toxicogenomics Database

Marker or mechanism genes (6):
- PMP22 (peripheral myelin protein 22): PMID 17275665
- RAPGEF2 (Rap guanine nucleotide exchange factor 2): PMID 29507423
- SAMD12 (sterile alpha motif domain containing 12): PMID 29507423
- SCN1A (sodium voltage-gated channel alpha subunit 1): PMID 12907273, 19099883, 21480876, 29929108, 30123852
- STXBP1 (syntaxin binding protein 1): PMID 18469812, 29929108
- TNRC6A (trinucleotide repeat containing adaptor 6A): PMID 29507423

Therapeutic target genes (1):
- POMC (proopiomelanocortin): PMID 6088243

Disease: Epilepsies, Myoclonic
Identifier: MESH:D004831
